BAX complex
Macaca mulatta, Gene Ontology annotations

An oligomeric protein complex consisting of BAX, a member of the Bcl-2 family of anti- and proapoptotic regulators.

Identifier: GO:0097144
Parent terms: is a Bcl-2 family protein complex
Aspect: cellular component
Evidence codes: ISS sequence or structural similarity

Genes annotated directly (1):
- BAX (BCL2 associated X, apoptosis regulator): part of, ISS
